microRNA set: L-glutamate transmembrane transporter activity
Species: Homo sapiens
Database: miEAA, miRPathDB GO Molecular function mature

microRNAs (1):
hsa-miR-6835-3p
